ZNF549 (zinc finger protein 549)
Homo sapiens, ChEA3 tissue library, liver

Content: genes co-expressed with the factor in samples of this tissue

Co-expressed genes (300):
ZNF154, ZNF431, ZNF43, ZNF544, ZNF708, ZNF571, MCPH1, EDRF1, ZNF614, ZNF813, NCBP3, EPB41L4A, ZNF85, CDKL5, RP11-646I6.3, ZNF626, ZNF765, ZNF225, ZNF611, ZNF681, ZNF649, CREB1, ZNF555, DPY19L3, ZNF382,
ZNF81, ZNF432, ZNF548, ZNF430, RBM5, SMG1P2, SRGAP3, ZNF550, VTI1A, RNF2, ZNF525, ZNF28, LRIG2, RPS6KB1, ZNF793, CEP350, ZNF518B, ATAD2B, ZNF737, CTD-2554C21.2, ZNF551, ZNF419, ZNF761, RBM12B, ZNF211,
PHIP, PSPC1, ZNF529, ZNF583, ZNF136, PPP1R12A, ZNF701, ZNF417, ZNF667, TPM3P9, ARFGEF1, SLC9A7, FAR1, PUS7L, TET1, ZNF829, ZNF415, ZNF613, UBE2Q2, GPATCH2L, ABRAXAS1, ZNF200, NSD3, PRDM5, KDM6A,
STXBP5, ZNF445, CEP135, UHRF2, IMPG2, BIRC6, MED28, SACK1F, ANKRD36C, MED17, ZNF845, ATCAY, RP11-849H4.2, MYO9A, ZNF543, ZNF714, ZNF671, WTIP, FER1L5, TMF1, RP11-226E21.4, SLCO5A1, CDC14A, ZNF620, ZSCAN12,
USP49, ZNF891, SLC4A8, TNIK, ZNF816, ZNF519, ZNF14, ZNF721, CBLB, ZNF137P, ZNF677, ZNF440, ZNF606, PPFIA1, KDM4C, HTR3B, KRABD5, HLA-L, HP1BP3, PCBP3, DNAJB14, NVL, MAP4K5, SMG1P7, WRN,
MATR3, CSPG4P12, ZNF286A, DDX52, SMARCA5, ZNF283, ZNF738, OR7E12P, ZNF585A, GFOD3P, ZNF850, ZRANB3, CLASP2, TAF1, ZIK1, SMG1P5, COL19A1, BCLAF3, SPART, TET2, ZNF141, ZNF426, MCTP2, SF3B1, ZNF766,
ZNF615, MIER3, HNRNPA1L2, LCORL, RP11-9J18.1, ASRGL1, TTC21B, ZNF468, SMAD2, ZNF256, ADCY2, MAP3K1, PIK3C3, ZNF160, SRSF12, HOOK3, RP11-169L17.3, MRLN, ZNF93, TIAM2, DISC1, CHST6, HYCC1, ARK2N, WDR17,
RP11-308D16.2, HMBOX1, NKTR, ZNF490, XKR5, ZNF772, ZNF71, KRT18P31, CFAP92, POLR2B, VPS13B, TMEM191C, ZNF91, MBD5, ZFP82, LRP2BP, ZNF286B, UBE2Q2P1, ZNF605, C2orf92, LCOR, NLK, ZNF101, ZNF383, ZNF197,
METTL6, RP11-153M7.3, ELF2, VPS13A, LRRC37B, DCUN1D2, ZNF559-ZNF177, EFCAB3, ZNF711, LRCH3, OFD1, ZNF486, NECAB1, ZNF267, NAP1L4P1, USP34, EIF2AK3, GBP6, TAOK1, DNAH14, ZNF567, CENPC, OBI1, ZNF675, SENP6,
ZNF724, ZBTB40, ZNF841, LRRC74B, MAP3K4, GTF2H2, ZKSCAN7, RP11-75L1.2, HEATR5B, ZNF234, RP11-252A24.2, ZBED5, ZNF19, STAM, TULP4, ZNF8, ZNF347, LASP1NB, ARID3B, KIF27, BCAS4, RP11-488L18.4, MOSPD2, RPS6KA5, MTF2,
SENP7, EPC1, PIKFYVE, LHFPL2, KRAS, RP11-507M3.1, PEAK1, CASP8AP2, RCAN3, RPL7L1, BEX4, ZFP30, DNAJC27, TRIM17, SHQ1, MDM2, GCC2, AC156455.2, CCDC180, NBEA, ZNF785, HERC2P3, SLF2, ZNF273, CROCCP3,
ZNF345, REST, RP11-382A20.3, ZNF518A, CYP4F25P, HAUS2, ZNF625, RNF32, SOS1, CSNK1G1, ZNF570, SUGT1P2, RAB38, SMG1P4, NANOG, TMEM67, EFCAB6, RP3-449O17.1, ANKRD36, CHD2, SLC71A3P, OSBPL8, ZNF674, MAP9, RP11-1023L17.1
